Organism: Homo sapiens
Source: Harmonizome dataset GDSC Cell Line Gene Expression Profiles
Set type: cell line
Association: gene-cell line associations by differential expression of gene across cell lines
Measurement: gene expression by microarray

High expression (125):
- BCKDHB (branched chain keto acid dehydrogenase E1 subunit beta)
- UBE2E3 (ubiquitin conjugating enzyme E2 E3)
- RAB27B (RAB27B, member RAS oncogene family)
- DNTTIP2 (deoxynucleotidyltransferase terminal interacting protein 2)
- AGGF1 (angiogenic factor with G-patch and FHA domains 1)
- ERMP1 (endoplasmic reticulum metallopeptidase 1)
- SOCS6 (suppressor of cytokine signaling 6)
- TUBB1 (tubulin beta 1 class VI)
- CUBN (cubilin)
- IL13RA1 (interleukin 13 receptor subunit alpha 1)
- C1RL (complement C1r subcomponent like)
- LIPA (lipase A, lysosomal acid type)
- PPWD1 (peptidylprolyl isomerase domain and WD repeat containing 1)
- DCAF6 (DDB1 and CUL4 associated factor 6)
- IL27RA (interleukin 27 receptor subunit alpha)
- MCHR1 (melanin concentrating hormone receptor 1)
- SEMA3A (semaphorin 3A)
- ALDH7A1 (aldehyde dehydrogenase 7 family member A1)
- STXBP3 (syntaxin binding protein 3)
- BRINP3 (BMP/retinoic acid inducible neural specific 3)
- ARHGAP12 (Rho GTPase activating protein 12)
- CASP8 (caspase 8)
- ARHGAP5 (Rho GTPase activating protein 5)
- CCT6B (chaperonin containing TCP1 subunit 6B)
- EPHA4 (EPH receptor A4)
- ZNF217 (zinc finger protein 217)
- ULK2 (unc-51 like autophagy activating kinase 2)
- CA11 (carbonic anhydrase 11 (inactive))
- APIP (APAF1 interacting protein)
- IGF2BP3 (insulin like growth factor 2 mRNA binding protein 3)
- IL1R1 (interleukin 1 receptor type 1)
- TAF4B (TATA-box binding protein associated factor 4b)
- HSPA4 (heat shock protein family A (Hsp70) member 4)
- MMRN2 (multimerin 2)
- XPO7 (exportin 7)
- CAPRIN2 (caprin family member 2)
- GSTT2 (glutathione S-transferase theta 2 (gene/pseudogene))
- EMCN (endomucin)
- FEZ2 (fasciculation and elongation protein zeta 2)
- RASSF8 (Ras association domain family member 8)
- RAP2B (RAP2B, member of RAS oncogene family)
- IFNGR2 (interferon gamma receptor 2)
- PCYOX1 (prenylcysteine oxidase 1)
- SUMO1 (small ubiquitin like modifier 1)
- PDHX (pyruvate dehydrogenase complex component X)
- BFSP1 (beaded filament structural protein 1)
- ASMTL (acetylserotonin O-methyltransferase like)
- EIF3M (eukaryotic translation initiation factor 3 subunit M)
- AP3B1 (adaptor related protein complex 3 subunit beta 1)
- YTHDC2 (YTH N6-methyladenosine RNA binding protein C2)
- GLMN (glomulin)
- NDUFS4 (NADH:ubiquinone oxidoreductase subunit S4)
- C1GALT1C1 (C1GALT1 specific chaperone 1)
- PDE10A (phosphodiesterase 10A)
- MED7 (mediator complex subunit 7)
- SLK (STE20 like kinase)
- HERC4 (HECT and RLD domain containing E3 ubiquitin protein ligase 4)
- MTREX (Mtr4 exosome RNA helicase)
- DPYD (dihydropyrimidine dehydrogenase)
- SH3TC2 (SH3 domain and tetratricopeptide repeats 2)
- TRIM23 (tripartite motif containing 23)
- NDUFA10 (NADH:ubiquinone oxidoreductase subunit A10)
- ANK1 (ankyrin 1)
- SERPINA3 (serpin family A member 3)
- SHOX2 (SHOX homeobox 2)
- ERCC1 (ERCC excision repair 1, endonuclease non-catalytic subunit)
- RP2 (RP2 activator of ARL3 GTPase)
- ACADSB (acyl-CoA dehydrogenase short/branched chain)
- LTN1 (listerin E3 ubiquitin protein ligase 1)
- CETN3 (centrin 3)
- SLC30A5 (solute carrier family 30 member 5)
- MRPL39 (mitochondrial ribosomal protein L39)
- ANK3 (ankyrin 3)
- DHX57 (DExH-box helicase 57)
- PTCD2 (pentatricopeptide repeat domain 2)
- RGS4 (regulator of G protein signaling 4)
- PODXL (podocalyxin like)
- MAT2B (methionine adenosyltransferase 2 non-catalytic beta subunit)
- IFT70A (intraflagellar transport 70A)
- SLC25A17 (solute carrier family 25 member 17)
- EML4 (EMAP like 4)
- OGA (O-GlcNAcase)
- AIFM1 (apoptosis inducing factor mitochondria associated 1)
- PRND (prion like protein doppel)
- TSPYL1 (TSPY like 1)
- GTF3C4 (general transcription factor IIIC subunit 4)
- SMARCA1 (SNF2 related chromatin remodeling ATPase 1)
- SS18 (SS18 subunit of BAF chromatin remodeling complex)
- TMCO6 (transmembrane and coiled-coil domains 6)
- CSNK1G3 (casein kinase 1 gamma 3)
- ADGRG6 (adhesion G protein-coupled receptor G6)
- PIGN (phosphatidylinositol glycan anchor biosynthesis class N)
- ACAT1 (acetyl-CoA acetyltransferase 1)
- MED23 (mediator complex subunit 23)
- FZD8 (frizzled class receptor 8)
- CCDC68 (coiled-coil domain containing 68)
- NANOG (Nanog homeobox)
- DHX29 (DExH-box helicase 29)
- AUH (AU RNA binding methylglutaconyl-CoA hydratase)
- IBTK (inhibitor of Bruton tyrosine kinase)
- TRIP10 (thyroid hormone receptor interactor 10)
- ADI1 (acireductone dioxygenase 1)
- GML (glycosylphosphatidylinositol anchored molecule like)
- BCL2L13 (BCL2 like 13)
- MPPE1 (metallophosphoesterase 1)
- NME5 (NME/NM23 family member 5)
- IRS1 (insulin receptor substrate 1)
- HDAC9 (histone deacetylase 9)
- MCCC2 (methylcrotonyl-CoA carboxylase subunit 2)
- GPALPP1 (GPALPP motifs containing 1)
- SLC4A7 (solute carrier family 4 member 7)
- B9D1 (B9 domain containing 1)
- TBCA (tubulin folding cofactor A)
- SDHAF3 (succinate dehydrogenase complex assembly factor 3)
- NR2F1 (nuclear receptor subfamily 2 group F member 1)
- HPRT1 (hypoxanthine phosphoribosyltransferase 1)
- PTPN12 (protein tyrosine phosphatase non-receptor type 12)
- SGK1 (serum/glucocorticoid regulated kinase 1)
- TTC33 (tetratricopeptide repeat domain 33)
- XRCC4 (X-ray repair cross complementing 4)
- WAPL (WAPL cohesin release factor)
- RGS5 (regulator of G protein signaling 5)
- SNX7 (sorting nexin 7)
- SDHC (succinate dehydrogenase complex subunit C)
- XPO1 (exportin 1)

Low expression (136):
- MFSD1 (major facilitator superfamily domain containing 1)
- SLC3A2 (solute carrier family 3 member 2)
- SMAD7 (SMAD family member 7)
- ST3GAL1 (ST3 beta-galactoside alpha-2,3-sialyltransferase 1)
- MBD2 (methyl-CpG binding domain protein 2)
- CEBPG (CCAAT enhancer binding protein gamma)
- ATP2B2 (ATPase plasma membrane Ca2+ transporting 2)
- SLC7A11 (solute carrier family 7 member 11)
- ARID5B (AT-rich interaction domain 5B)
- CARS1 (cysteinyl-tRNA synthetase 1)
- MUS81 (MUS81 structure-specific endonuclease subunit)
- CIDEC (cell death inducing DFFA like effector c)
- SSNA1 (SS nuclear autoantigen 1)
- MLLT3 (MLLT3 super elongation complex subunit)
- PAF1 (PAF1 component of Paf1/RNA polymerase II complex)
- MINAR1 (membrane integral NOTCH2 associated receptor 1)
- COLGALT2 (collagen beta(1-O)galactosyltransferase 2)
- KDM6A (lysine demethylase 6A)
- KLF5 (KLF transcription factor 5)
- LMO4 (LIM domain only 4)
- BTG1 (BTG anti-proliferation factor 1)
- ETS2 (ETS proto-oncogene 2, transcription factor)
- DERL1 (derlin 1)
- ATF4 (activating transcription factor 4)
- RELA (RELA proto-oncogene, NF-kB subunit)
- AGO3 (argonaute RISC catalytic component 3)
- STIM1 (stromal interaction molecule 1)
- ALCAM (activated leukocyte cell adhesion molecule)
- BMI1 (BMI1 proto-oncogene, polycomb ring finger)
- GAP43 (growth associated protein 43)
- CHRNA10 (cholinergic receptor nicotinic alpha 10 subunit)
- MAST4 (microtubule associated serine/threonine kinase family member 4)
- SGCE (sarcoglycan epsilon)
- LAMP3 (lysosome associated membrane protein 3)
- TSSC4 (tumor suppressing subtransferable candidate 4)
- DAPK2 (death associated protein kinase 2)
- MARS1 (methionyl-tRNA synthetase 1)
- ARMCX1 (armadillo repeat containing X-linked 1)
- ZNRD2 (zinc ribbon domain containing 2)
- PPCDC (phosphopantothenoylcysteine decarboxylase)
- TNFRSF14 (TNF receptor superfamily member 14)
- SLC7A5 (solute carrier family 7 member 5)
- AP1B1 (adaptor related protein complex 1 subunit beta 1)
- KLHL9 (kelch like family member 9)
- RNF114 (ring finger protein 114)
- KAT5 (lysine acetyltransferase 5)
- MED18 (mediator complex subunit 18)
- CNN3 (calponin 3)
- PLAC1 (placenta associated 1)
- ARHGEF10 (Rho guanine nucleotide exchange factor 10)
- ATP2B1 (ATPase plasma membrane Ca2+ transporting 1)
- UBN1 (ubinuclein 1)
- PLXNB1 (plexin B1)
- AXIN1 (axin 1)
- NFKBIB (NFKB inhibitor beta)
- ABHD2 (abhydrolase domain containing 2, acylglycerol lipase)
- KLF7 (KLF transcription factor 7)
- POU6F1 (POU class 6 homeobox 1)
- SULT1A3 (sulfotransferase family 1A member 3)
- SF3B2 (splicing factor 3b subunit 2)
- SH3BGRL (SH3 domain binding glutamate rich protein like)
- CPNE1 (copine 1)
- FKBP6 (FKBP prolyl isomerase family member 6 (inactive))
- CD209 (CD209 molecule)
- BANF1 (barrier to autointegration nuclear assembly factor 1)
- LDHB (lactate dehydrogenase B)
- TTC9 (tetratricopeptide repeat domain 9)
- JOSD1 (Josephin domain containing 1)
- EPS8L1 (EPS8 signaling adaptor L1)
- TAOK3 (TAO kinase 3)
- VPS37C (VPS37C subunit of ESCRT-I)
- ATP6V0C (ATPase H+ transporting V0 subunit c)
- GPC4 (glypican 4)
- RNF122 (ring finger protein 122)
- SHMT2 (serine hydroxymethyltransferase 2)
- COX6A1 (cytochrome c oxidase subunit 6A1)
- GTPBP8 (GTP binding protein 8)
- SLC9A1 (solute carrier family 9 member A1)
- LAT2 (linker for activation of T cells family member 2)
- CDKAL1 (CDKAL1 threonylcarbamoyladenosine tRNA methylthiotransferase)
- PIK3R2 (phosphoinositide-3-kinase regulatory subunit 2)
- AREG (amphiregulin)
- SLC7A1 (solute carrier family 7 member 1)
- DNAJB2 (DnaJ heat shock protein family (Hsp40) member B2)
- CBLB (Cbl proto-oncogene B)
- ZNF711 (ZFX family zinc finger ZNF711)
- HCFC1 (host cell factor C1)
- STARD13 (StAR related lipid transfer domain containing 13)
- PMEL (premelanosome protein)
- MAP1B (microtubule associated protein 1B)
- HAO1 (hydroxyacid oxidase 1)
- SLIT2 (slit guidance ligand 2)
- TSPAN2 (tetraspanin 2)
- PDPK1 (3-phosphoinositide dependent protein kinase 1)
- KLHL11 (kelch like family member 11)
- BLOC1S1 (biogenesis of lysosomal organelles complex 1 subunit 1)
- MID1IP1 (MID1 interacting protein 1)
- CHD3 (chromodomain helicase DNA binding protein 3)
- PARP8 (poly(ADP-ribose) polymerase family member 8)
- CH25H (cholesterol 25-hydroxylase)
- CLN8 (CLN8 transmembrane ER and ERGIC protein)
- MTUS1 (microtubule associated scaffold protein 1)
- VOPP1 (VOPP1 WW domain binding protein)
- OXR1 (oxidation resistance 1)
- PLEKHA5 (pleckstrin homology domain containing A5)
- GRB14 (growth factor receptor bound protein 14)
- TESPA1 (thymocyte expressed, positive selection associated 1)
- CD160 (CD160 molecule)
- DDX54 (DEAD-box helicase 54)
- AQP3 (aquaporin 3 (Gill blood group))
- CISH (cytokine inducible SH2 containing protein)
- TIMM10 (translocase of inner mitochondrial membrane 10)
- SLC43A1 (solute carrier family 43 member 1)
- CRYBG1 (crystallin beta-gamma domain containing 1)
- NETO2 (neuropilin and tolloid like 2)
- GCA (grancalcin)
- DDX11 (DEAD/H-box helicase 11)
- ZNF706 (zinc finger protein 706)
- HOXA5 (homeobox A5)
- KIAA0894
- DUSP4 (dual specificity phosphatase 4)
- MTAP (methylthioadenosine phosphorylase)
- MACO1 (macoilin 1)
- EVL (Enah/Vasp-like)
- SLC1A4 (solute carrier family 1 member 4)
- AMOT (angiomotin)
- TOLLIP (toll interacting protein)
- AGBL2 (AGBL carboxypeptidase 2)
- DPYSL4 (dihydropyrimidinase like 4)
- ADARB2 (adenosine deaminase RNA specific B2 (inactive))
- SPARCL1 (SPARC like 1)
- BNIP3 (BCL2 interacting protein 3)
- ZNF408 (zinc finger protein 408)
- CYP24A1 (cytochrome P450 family 24 subfamily A member 1)
- MEF2D (myocyte enhancer factor 2D)
- RAD9A (RAD9 checkpoint clamp component A)

Gene set: MIA-PaCa-2
A immortal human cell line cell that has the characteristics: Human cell line derived from pancreatic cancer. TKG0227(Deposited from Tohoku Univ.) (Cell Line Ontology, CLO_0050101)
